Organism: Homo sapiens
Source: Gene Ontology annotations
Aspect: biological process
Evidence codes: IPI physical interaction

Genes annotated directly (1):
- CDKN2A (cyclin dependent kinase inhibitor 2A): involved in, IPI with MDM2 PMID:10801444

Further genes annotated to more specific terms (9):
- CDC14B (cell division cycle 14B)
- CDC20 (cell division cycle 20)
- FBXO5 (F-box protein 5)
- FZR1 (fizzy and cell division cycle 20 related 1)
- MAD2L1 (mitotic arrest deficient 2 like 1)
- MAD2L2 (mitotic arrest deficient 2 like 2)
- UBE2C
- UBE2S
- USP44

GO term: regulation of ubiquitin protein ligase activity
Any process that modulates the frequency, rate or extent of ubiquitin protein ligase activity.
Identifier: GO:1904666
Synonyms: regulation of protein ubiquitination activity; regulation of ubiquitin ligase activity
Parent terms: is a regulation of ubiquitin-protein transferase activity
Child terms with annotated genes: negative regulation of ubiquitin protein ligase activity (4); positive regulation of ubiquitin protein ligase activity (5)
